Organism: Xenopus tropicalis
Source: Alliance of Genome Resources disease annotations
Evidence codes: IEA electronic annotation

Associated genes (93):
- mhc1-uba14 (major histocompatibility complex, class 1, UB alpha chain, subfamily 14): implicated via orthology, IEA based on HFE (Hsa)
- LOC108646250 (complement C3): marker via orthology, IEA based on C3 (Hsa)
- mhc1-uba16.2 (major histocompatibility complex, class 1, UB alpha chain, subfamily 16 member 2): implicated via orthology, IEA based on HFE (Hsa)
- slc4a3 (solute carrier family 4 (anion exchanger), member 3): implicated via orthology, IEA based on BOR1 (Sce)
- epor (erythropoietin receptor): implicated via orthology, IEA based on EPOR (Hsa)
- LOC100491968 (complement C3): marker via orthology, IEA based on C3 (Hsa)
- gh2 (growth hormone 2): implicated via orthology, IEA based on GH1 (Hsa)
- itpa (inosine triphosphatase): implicated via orthology, IEA based on ITPA (Hsa)
- LOC100497762 (complement C3): marker via orthology, IEA based on C3 (Hsa)
- slc4a11 (solute carrier family 4 member 11): implicated via orthology, IEA based on BOR1 (Sce)
- alad (aminolevulinate dehydratase): implicated via orthology, IEA based on Alad (Rno)
- ireb2 (iron responsive element binding protein 2): implicated via orthology, IEA based on Ireb2 (Rno)
- mhc1-uaa (major histocompatibility complex, class I, UA alpha chain): implicated via orthology, IEA based on HFE (Hsa)
- vcam1 (vascular cell adhesion molecule 1): marker via orthology, IEA based on VCAM1 (Hsa)
- mhc1-uba7.4 (major histocompatibility complex, class 1, UB alpha chain, subfamily 7, member 4): implicated via orthology, IEA based on HFE (Hsa)
- LOC101734099 (complement C3): marker via orthology, IEA based on C3 (Hsa)
- rps14 (ribosomal protein S14): implicated via orthology, IEA based on rps14 (Dre)
- tf (transferrin): implicated via orthology, IEA based on TF (Hsa) | marker via orthology, IEA based on Tf (Rno)
- cfb (complement factor B): marker via orthology, IEA based on CFB (Hsa)
- ybx1 (Y-box binding protein 1): marker via orthology, IEA based on YBX1 (Hsa)
- ace (angiotensin I converting enzyme): implicated via orthology, IEA based on ACE (Hsa)
- gstm1 (glutathione S-transferase mu 1): implicated via orthology, IEA based on GSTM1 (Hsa)
- mhc1-uba7.6 (major histocompatibility complex, class 1, UB alpha chain, subfamily 7, member 6): implicated via orthology, IEA based on HFE (Hsa)
- mthfr (methylenetetrahydrofolate reductase (NAD(P)H)): implicated via orthology, IEA based on MTHFR (Hsa)
- mhc1-uba15 (major histocompatibility complex, class 1, UB alpha chain, subfamily 15): implicated via orthology, IEA based on HFE (Hsa)
- slc4a10 (solute carrier family 4, sodium bicarbonate transporter, member 10): implicated via orthology, IEA based on BOR1 (Sce)
- mhc1-uba2.2 (major histocompatibility complex, class 1, UB alpha chain, subfamily 2, member 2): implicated via orthology, IEA based on HFE (Hsa)
- mhc1-uba13 (major histocompatibility complex, class 1, UB alpha chain, subfamily 13, member 1): implicated via orthology, IEA based on HFE (Hsa)
- slc4a5 (solute carrier family 4 member 5): implicated via orthology, IEA based on BOR1 (Sce)
- LOC105946059 (epoxide hydrolase 1): implicated via orthology, IEA based on EPHX1 (Hsa)
- mhc1-uba4 (major histocompatibility complex, class 1, UB alpha chain, subfamily 4): implicated via orthology, IEA based on HFE (Hsa)
- gstt1 (glutathione S-transferase theta 1): marker via orthology, IEA based on GSTT1 (Hsa) | implicated via orthology, IEA based on GSTT1 (Hsa)
- LOC105946938 (interleukin-1 beta-like): marker via orthology, IEA based on IL1B (Hsa)
- LOC116406860 (Fc receptor-like protein 3): marker via orthology, IEA based on FCGR3A (Hsa) | implicated via orthology, IEA based on FCGR3A (Hsa)
- mhc1-uba13.2 (major histocompatibility complex, class 1, UB alpha chain, subfamily 13, member 2): implicated via orthology, IEA based on HFE (Hsa)
- g6pd (glucose-6-phosphate dehydrogenase): implicated via orthology, IEA based on G6PD (Hsa)
- c3 (complement C3): marker via orthology, IEA based on C3 (Hsa)
- rbsn (rabenosyn, RAB effector): implicated via orthology, IEA based on RBSN (Hsa)
- hk1 (hexokinase 1): implicated via orthology, IEA based on HK1 (Hsa)
- mhc1-uba7.2 (major histocompatibility complex, class 1, UB alpha chain, subfamily 7, member 2): implicated via orthology, IEA based on HFE (Hsa)
- gdf15 (growth differentiation factor 15): marker via orthology, IEA based on GDF15 (Hsa)
- slc4a2 (solute carrier family 4 (anion exchanger), member 2): implicated via orthology, IEA based on BOR1 (Sce)
- azgp1 (provisional) (alpha-2-glycoprotein 1, zinc-binding (provisional)): implicated via orthology, IEA based on HFE (Hsa)
- mhc1-uba7.3 (major histocompatibility complex, class 1, UB alpha chain, subfamily 7, member 3): implicated via orthology, IEA based on HFE (Hsa)
- mhc1-uda (major histocompatibility complex, class 1, UD alpha chain): implicated via orthology, IEA based on HFE (Hsa)
- mhc1-uba13.4 (major histocompatibility complex, class 1, UB alpha chain, subfamily 13, member 4): implicated via orthology, IEA based on HFE (Hsa)
- LOC100490728 (major histocompatibility complex class I-related gene protein-like): implicated via orthology, IEA based on HFE (Hsa)
- birc5 (baculoviral IAP repeat containing 5): marker via orthology, IEA based on BIRC5 (Hsa)
- slc11a2 (solute carrier family 11 member 2): implicated via orthology, IEA based on SLC11A2 (Hsa)
- LOC100492966 (A.superbus venom factor 1): marker via orthology, IEA based on C3 (Hsa)
- tlr9 (toll like receptor 9): implicated via orthology, IEA based on TLR9 (Hsa)
- ephx1 (epoxide hydrolase 1, microsomal (xenobiotic)): implicated via orthology, IEA based on EPHX1 (Hsa)
- ifnl3 (interferon lambda 3 gene 1): implicated via orthology, IEA based on IFNL3 (Hsa)
- tnfrsf1a (TNF receptor superfamily member 1A): marker via orthology, IEA based on TNFRSF1A (Hsa)
- LOC116406858 (high affinity immunoglobulin gamma Fc receptor I-like): marker via orthology, IEA based on FCGR3A (Hsa) | implicated via orthology, IEA based on FCGR3A (Hsa)
- slc4a4 (solute carrier family 4 member 4): implicated via orthology, IEA based on BOR1 (Sce)
- il10 (interleukin 10): marker via orthology, IEA based on IL10 (Hsa)
- mhc1-uba5 (major histocompatibility complex, class 1, UB alpha chain, subfamily 5): implicated via orthology, IEA based on HFE (Hsa)
- slc4a7 (solute carrier family 4, sodium bicarbonate cotransporter, member 7): implicated via orthology, IEA based on BOR1 (Sce)
- ercc1 (excision repair cross-complementation group 1): implicated via orthology, IEA based on ERCC1 (Hsa)
- ank1 (ankyrin 1): implicated via orthology, IEA based on ANK1 (Hsa)
- mhc1-uba1.2 (major histocompatibility complex, class 1, UB alpha chain, subfamily 1, member 2): implicated via orthology, IEA based on HFE (Hsa)
- mhc1-uba7.5 (major histocompatibility complex, class 1, UB alpha chain, subfamily 7, member 5): implicated via orthology, IEA based on HFE (Hsa)
- alas2 (5'-aminolevulinate synthase 2): marker via orthology, IEA based on Alas2 (Rno)
- tcn2 (transcobalamin 2): marker via orthology, IEA based on TCN2 (Hsa)
- LOC101735171 (hemoglobin subunit beta-2): marker via orthology, IEA based on Hbb-b1 (Rno)
- slc4a9 (solute carrier family 4 member 9): implicated via orthology, IEA based on BOR1 (Sce)
- epo (erythropoietin): marker via orthology, IEA based on EPO (Hsa)
- mhc1-uba13.3 (major histocompatibility complex, class 1, UB alpha chain, subfamily 13, member 3): implicated via orthology, IEA based on HFE (Hsa)
- mhc1-uba16.3 (major histocompatibility complex, class 1, UB alpha chain, subfamily 16, member 3): implicated via orthology, IEA based on HFE (Hsa)
- hamp (hepcidin 1): implicated via orthology, IEA based on Hamp (Rno) | marker via orthology, IEA based on HAMP (Hsa), Hamp (Rno)
- LOC100492134 (complement C3): marker via orthology, IEA based on C3 (Hsa)
- mr1l (major histocompatibility complex, class I-related like): implicated via orthology, IEA based on HFE (Hsa)
- bmp6 (bone morphogenetic protein 6): marker via orthology, IEA based on Bmp6 (Rno)
- pon2 (paraoxonase 2): implicated via orthology, IEA based on PON1 (Hsa) | marker via orthology, IEA based on PON1 (Hsa)
- gpx1 (glutathione peroxidase 1): implicated via orthology, IEA based on GPX1 (Hsa), Gpx1 (Rno)
- hbe1.2 (hemoglobin subunit epsilon gene 2): marker via orthology, IEA based on Hbb-b1 (Rno)
- slc4a8 (solute carrier family 4, sodium bicarbonate cotransporter, member 8): implicated via orthology, IEA based on BOR1 (Sce)
- mhc1-uca (major histocompatibility complex, class 1, UC alpha chain): implicated via orthology, IEA based on HFE (Hsa)
- tert (telomerase reverse transcriptase): marker via orthology, IEA based on TERT (Hsa)
- slc4a1 (solute carrier family 4 member 1 (Diego blood group)): implicated via orthology, IEA based on BOR1 (Sce); IEA based on SLC4A1 (Hsa)
- mhc1-uba12 (major histocompatibility complex, class 1, UB alpha chain, subfamily 12): implicated via orthology, IEA based on HFE (Hsa)
- LOC100497914 (complement C3): marker via orthology, IEA based on C3 (Hsa)
- pkhd1 (PKHD1 ciliary IPT domain containing fibrocystin/polyductin): implicated via orthology, IEA based on Pkhd1 (Rno)
- tnf (tumor necrosis factor): marker via orthology, IEA based on TNF (Hsa)
- hbg2 (hemoglobin subunit gamma 2): marker via orthology, IEA based on Hbb-b1 (Rno)
- ifnl3.4 (interferon lambda 3 gene 4): implicated via orthology, IEA based on IFNL3 (Hsa)
- mhc1-uba6 (major histocompatibility complex, class 1, UB alpha chain, subfamily 6, member 1): implicated via orthology, IEA based on HFE (Hsa)
- il1b (interleukin 1 beta): marker via orthology, IEA based on IL1B (Hsa)
- apc (adenomatous polyposis coli): implicated via orthology, IEA based on Apc (Rno)
- LOC101734074 (interferon lambda-3): implicated via orthology, IEA based on IFNL3 (Hsa), IFNL4 (Hsa)
- tet2 (tet methylcytosine dioxygenase 2): marker via orthology, IEA based on TET2 (Hsa)
- mhc1-uba16 (major histocompatibility complex, class 1, UB alpha chain, subfamily 16, member 1): implicated via orthology, IEA based on HFE (Hsa)

Further genes annotated to more specific terms (235):
tpi1, pklr, LOC100489587, cblif, plat, ercc4, sec23a, fance, anapc2, vegfb, LOC101732506, brca2, fcgr1, fanci, rps24, LOC100494645, brip1, fanca, igf1, slc19a1, palb2, tm7sf2, brca1, mthfd1, epb41,
MGC108147, mx1, kat5, add2, ctla4, LOC100493300, cyb5r2, rps29, mhc2-dab, abo.4, rhag, gata2, pecam1, c1qa, dnm2, glrx5, XB5960289, cd59, sec23b, rhd, alb, f3, hba1, slc19a3.3, ahcy,
gch1, LOC100494132, piezo2, tgfb1, LOC100497496, piga, rpl35, apoe, ren, ifih1, calr, apcs.3, crp.2, hbg1, gata1, kcnn4, rpl8, itga2, rps17, mad2l2, LOC100492907, slc19a2, mdfic, ppp1r15b, abo,
cfh, dnm1l, rbm6, nos3, hmox1, fancm, XB5728872, XB990108, LOC100497957, rps27, LOC108644479, rpl15, rpsa, rps15a, LOC100489252, rpl35a, gss, atp7a, bcl11a, ifng, amn, diaph3, sftpa, cd36l, slc19a3.4,
heatr3, faap100, ak1, fcrlb, kif23, man2a1, adamts13, flvcr1, mtrr, apob, nt5c3a, gfi1b, LOC100489659, tbxas1, nudt15, dhfr, c1galt1c1, fancbl, dnase2, kit, ammecr1, LOC100491571, tsr2, xrcc2, fn1,
tmprss6, rps10, a2mb, cdan1, rpl11, slc25a38, gclc, prf1.2, cttn, LOC101730495, fas, LOC100493140, LOC100489487, thpo, rpl26l1, lpin2, cd86, slx4, rigi, epb42, LOC100489750, svep1l, rfwd3, LOC116406760, rpl18,
sptb, rps7, LOC100495918, cyb5r3, pla2g7, cst8, ins, rps26, lars2, racgap1, app, atrx, rpl27, abcb7, XB5810166, hbe1, nbn, sbds, cxcr4, rpl5, fancd2, cyb5a, slc40a1, LOC100494460, LOC101734132,
fan1, LOC100492409, slc19a3.2, cfi, mbl2, hscb, prf1, LOC100490829, ube2t, yars2, LOC100487769, fancc, pigt, hbs1l, f2, col1a1, trnt1, fancl, cdin1, usp1, rad51, fancg, vegfa, gpi, dkc1,
slc46a1, LOC100497748, hspa9, crp.1, c5, pgk1, apcs.2, rps19, il6, XB5886928, lbr, LOC101734865, thbd, atp11c, rad51c, rasa3, slx1a, cd40lg, LOC100491908, hmbs, abo.2, XB5745823, slc11a1, cfhr5, LOC100490752,
fcrla, ephb4, fancf, rps28, dhx58, cd36, piezo1, mhc2-daa, LOC100491742, gsr

Disease: anemia
A hematopoietic system disease that is characterized by a decrease in the normal number of red blood cells.
Identifier: DOID:2355
Synonyms: anaemia; anemias
Parent terms: is a hematopoietic system disease
Child terms with annotated genes: autosomal dominant tubulointerstitial kidney disease 4 (1); X-linked dyserythropoietic anemia (1); neonatal anemia (1); microcytic anemia (117); hypochromic anemia (64); pancytopenia (5); folic acid deficiency anemia (8); macrocytic anemia (15); normocytic anemia (256); pyridoxine deficiency anemia (1); Refractory Anemia (12)
